# vesicle transport along actin filament

Organism: Homo sapiens
Source: Gene Ontology annotations
Aspect: biological process
Evidence codes: IDA direct assay; IMP mutant phenotype; ISS sequence or structural similarity

Movement of a vesicle along an actin filament, mediated by motor proteins.

Genes annotated directly (4):
- ACTN4 (actinin alpha 4): involved in, IMP PMID:25918384
- MYO5A (myosin VA): involved in, IMP PMID:24006491
- FNBP1L (formin binding protein 1 like): involved in, IDA PMID:20730103
- WASL (WASP like actin nucleation promoting factor): involved in, ISS

Identifier: GO:0030050
Parent terms: is a actin filament-based movement; is a actin filament-based transport; is a vesicle cytoskeletal trafficking
